# podocyte differentiation

Organism: Homo sapiens
Source: Harmonizome dataset GO Biological Process Annotations 2025
Set type: biological process
Association: gene-biological process associations from curated gene annotations
Measurement: association by literature curation

Genes (12):
CD24, IQGAP1, JAG1, PTPRU, MYO1E, PODXL, PROM1, KLF15, MAGI2, WT1, NPHS1, BASP1

Link: http://amigo.geneontology.org/amigo/term/GO:0072112
